vulva squamous cell carcinoma
Homo sapiens, Harmonizome dataset DISEASES Text-mining Gene-Disease Association Evidence Scores

A vulva carcinoma and has_material_basis_in squamous cells and is located_in the epidermis of the vulvar tissue. (Human Disease Ontology, DOID_2101)

Set type: disease
Association: gene-disease associations from automated text-mining of biomedical literature
Measurement: association by text-mining

Genes (9):
OR2AG1, PTHLH, CDK2, CDKN1A, TP53, CDH1, IFNA1, CDKN2A, CCND1
